Organism: Homo sapiens
Source: Harmonizome dataset Pathway Commons Protein-Protein Interactions
Set type: interacting protein
Association: protein-protein associations from low-throughput or high-throughput protein-protein interaction data
Measurement: association by data aggregation

Genes (45):
- SRPK1 (SRSF protein kinase 1)
- FYN (FYN proto-oncogene, Src family tyrosine kinase)
- SERPINB12 (serpin family B member 12)
- RASA1 (RAS p21 protein activator 1)
- GRB2 (growth factor receptor bound protein 2)
- PIK3R1 (phosphoinositide-3-kinase regulatory subunit 1)
- STAT1 (signal transducer and activator of transcription 1)
- TMC4 (transmembrane channel like 4)
- SHC1 (SHC adaptor protein 1)
- PTK2 (protein tyrosine kinase 2)
- ATR (ATR checkpoint kinase)
- KDR (kinase insert domain receptor)
- STAT3 (signal transducer and activator of transcription 3)
- SHC2 (SHC adaptor protein 2)
- SCARB1 (scavenger receptor class B member 1)
- HCK (HCK proto-oncogene, Src family tyrosine kinase)
- MTCL2 (microtubule crosslinking factor 2)
- LDLR (low density lipoprotein receptor)
- PTPRB (protein tyrosine phosphatase receptor type B)
- CRKL (CRK like proto-oncogene, adaptor protein)
- PKM (pyruvate kinase M1/2)
- NEDD4 (NEDD4 E3 ubiquitin protein ligase)
- CBL (Cbl proto-oncogene)
- NRP1 (neuropilin 1)
- ROBO4 (roundabout guidance receptor 4)
- VEGFB (vascular endothelial growth factor B)
- CIP2A (cellular inhibitor of PP2A)
- S100A9 (S100 calcium binding protein A9)
- PTPRJ (protein tyrosine phosphatase receptor type J)
- NCK1 (NCK adaptor protein 1)
- CTNNB1 (catenin beta 1)
- PIK3CA (phosphatidylinositol-4,5-bisphosphate 3-kinase catalytic subunit alpha)
- NRP2 (neuropilin 2)
- ANXA2 (annexin A2)
- PTPN11 (protein tyrosine phosphatase non-receptor type 11)
- PLCG2 (phospholipase C gamma 2)
- TMCO4 (transmembrane and coiled-coil domains 4)
- VEGFA (vascular endothelial growth factor A)
- PTK2B (protein tyrosine kinase 2 beta)
- YES1 (YES proto-oncogene 1, Src family tyrosine kinase)
- TMEM245 (transmembrane protein 245)
- CRK (CRK proto-oncogene, adaptor protein)
- UBC (ubiquitin C)
- PGF (placental growth factor)
- PLCG1 (phospholipase C gamma 1)

Gene set: FLT1
fms-related tyrosine kinase 1. This gene encodes a member of the vascular endothelial growth factor receptor (VEGFR) family. VEGFR family members are receptor tyrosine kinases (RTKs) which contain an extracellular ligand-binding region with seven immunoglobulin (Ig)-like domains, a transmembrane segment, and a tyrosine kinase (TK) domain within the cytoplasmic domain. This protein binds to VEGFR-A, VEGFR-B and placental growth factor and plays an important role in angiogenesis and vasculogenesis. Expression of this receptor is found in vascular endothelial cells, placental trophoblast cells and peripheral blood monocytes. Multiple transcript variants encoding different isoforms have been found for this gene. Isoforms include a full-length transmembrane receptor isoform and shortened, soluble isoforms. The soluble isoforms are associated with the onset of pre-eclampsia.[provided by RefSeq, May 2009] (NCBI Entrez Gene Database, 2321)
Link: http://www.ncbi.nlm.nih.gov/gene/2321
